Organism: Candida tropicalis MYA-3404
Source: Gene Ontology annotations
Aspect: molecular function
Evidence codes: IEA electronic annotation

Genes annotated directly (1):
- GSH2: enables, IEA

GO term: glutathione synthase activity
Catalysis of the reaction: L-gamma-glutamyl-L-cysteine + ATP + glycine = ADP + glutathione + 2 H+ + phosphate.
Identifier: GO:0004363
Parent terms: is a acid-amino acid ligase activity; is a non-ribosomal peptide synthetase activity
